# Congenital hepatic fibrosis

Organism: Homo sapiens
Source: Enrichr library Rare Diseases AutoRIF Gene Lists
Set type: genes associated with a disease
Resource: https://amp.pharm.mssm.edu/geneshot/

Genes (97):
- STAT3 (signal transducer and activator of transcription 3)
- SHH (sonic hedgehog signaling molecule)
- MARCO (macrophage receptor with collagenous structure)
- PKHD1 (PKHD1 ciliary IPT domain containing fibrocystin/polyductin)
- MKI67 (marker of proliferation Ki-67)
- F3 (coagulation factor III, tissue factor)
- BAD (BCL2 associated agonist of cell death)
- JAG1 (jagged canonical Notch ligand 1)
- HNF1A (HNF1 homeobox A)
- KRT8 (keratin 8)
- VHL (von Hippel-Lindau tumor suppressor)
- ITCH (itchy E3 ubiquitin protein ligase)
- ANG (angiogenin)
- FAS (Fas cell surface death receptor)
- MAP2K5 (mitogen-activated protein kinase kinase 5)
- SRF (serum response factor)
- SCT (secretin)
- CASP1 (caspase 1)
- TMEM67 (transmembrane protein 67)
- SOCS3 (suppressor of cytokine signaling 3)
- POLI (DNA polymerase iota)
- RAN (RAN, member RAS oncogene family)
- GPT (glutamic--pyruvic transaminase)
- SLK (STE20 like kinase)
- CTNNB1 (catenin beta 1)
- SPP1 (secreted phosphoprotein 1)
- GLI2 (GLI family zinc finger 2)
- CDC25A (cell division cycle 25A)
- NPHP3 (nephrocystin 3)
- CXCR3 (C-X-C motif chemokine receptor 3)
- NFE2L2 (NFE2 like bZIP transcription factor 2)
- EPCAM (epithelial cell adhesion molecule)
- PGD (phosphogluconate dehydrogenase)
- MIP (major intrinsic protein of lens fiber)
- MALL (mal, T cell differentiation protein like)
- RAC1 (Rac family small GTPase 1)
- CXCL10 (C-X-C motif chemokine ligand 10)
- MPI (mannose phosphate isomerase)
- HHIP (hedgehog interacting protein)
- CEP290 (centrosomal protein 290)
- HP (haptoglobin)
- RELA (RELA proto-oncogene, NF-kB subunit)
- CC2D2A (coiled-coil and C2 domain containing 2A)
- SMO (smoothened, frizzled class receptor)
- HEBP1 (heme binding protein 1)
- MAL (mal, T cell differentiation protein (MAL blood group))
- RPGRIP1L (RPGRIP1 like)
- CEACAM5 (CEA cell adhesion molecule 5)
- HESX1 (HESX homeobox 1)
- RANBP2 (RAN binding protein 2)
- PCNA (proliferating cell nuclear antigen)
- CPS1 (carbamoyl-phosphate synthase 1)
- PKD2 (polycystin 2, transient receptor potential cation channel)
- IGFBP3 (insulin like growth factor binding protein 3)
- TNF (tumor necrosis factor)
- CEBPA (CCAAT enhancer binding protein alpha)
- KRT7 (keratin 7)
- PRKCSH (PRKCSH beta subunit of glucosidase II)
- COL1A1 (collagen type I alpha 1 chain)
- MYC (MYC proto-oncogene, bHLH transcription factor)
- GAN (gigaxonin)
- RHO (rhodopsin)
- CD34 (CD34 molecule)
- ABO (ABO, alpha 1-3-N-acetylgalactosaminyltransferase and alpha 1-3-galactosyltransferase)
- TGFB1 (transforming growth factor beta 1)
- KRT20 (keratin 20)
- AUH (AU RNA binding methylglutaconyl-CoA hydratase)
- EGFR (epidermal growth factor receptor)
- EVL (Enah/Vasp-like)
- FBN1 (fibrillin 1)
- SOX9 (SRY-box transcription factor 9)
- EGF (epidermal growth factor)
- POLE (DNA polymerase epsilon, catalytic subunit)
- CFTR (CF transmembrane conductance regulator)
- HCCS (holocytochrome c synthase)
- CTNS (cystinosin, lysosomal cystine transporter)
- IL18 (interleukin 18)
- BAX (BCL2 associated X, apoptosis regulator)
- THBS1 (thrombospondin 1)
- ACE (angiotensin I converting enzyme)
- JAK2 (Janus kinase 2)
- KIT (KIT proto-oncogene, receptor tyrosine kinase)
- CCL4 (C-C motif chemokine ligand 4)
- CCS (copper chaperone for superoxide dismutase)
- ADAR (adenosine deaminase RNA specific)
- TTPA (alpha tocopherol transfer protein)
- CD14 (CD14 molecule)
- KRT18 (keratin 18)
- DZIP1L (DAZ interacting zinc finger protein 1 like)
- CDK2 (cyclin dependent kinase 2)
- KRT19 (keratin 19)
- PKD1 (polycystin 1, transient receptor potential channel interacting)
- CCN2 (cellular communication network factor 2)
- REN (renin)
- FN1 (fibronectin 1)
- CD68 (CD68 molecule)
- CCND1 (cyclin D1)
